# left ventricular noncompaction 7

Organism: Homo sapiens
Source: GenCC gene-disease validity submissions

Genes (1):
- MIB1 (MIB E3 ubiquitin protein ligase 1): limited (unknown, Labcorp Genetics (formerly Invitae)) PMID:23314057 PMID:25621899; moderate (autosomal dominant, PanelApp Australia) PMID:23033978 PMID:23314057

Identifier: MONDO:0014042
